# PC(20:2(11Z,14Z)/20:3(8Z,11Z,14Z))

Organism: Homo sapiens
Source: Harmonizome dataset HMDB Metabolites of Enzymes
Set type: metabolite
Association: protein-metabolite associations by manual literature curation
Measurement: association by literature curation

Genes (77):
ABCB4, APOA5, ARFGAP1, ATP10A, ATP10B, ATP10D, ATP11A, ATP11B, ATP11C, ATP8A1, ATP8A2, ATP8B1, ATP8B2, ATP8B3, ATP8B4, ATP9A, BDH1, CEPT1, CHKA, CHPT1, CLC, LCAT, LPCAT1, LPCAT2, LPCAT3,
LRAT, LYPLA1, LYPLA2, MOGAT2, PCTP, PCYT1A, PCYT1B, PEBP1, PEBP4, PEMT, PITPNA, PITPNB, PITPNM1, PITPNM2, PITPNM3, PLA2G10, PLA2G12A, PLA2G12B, PLA2G15, PLA2G1B, PLA2G2A, PLA2G2C, PLA2G2D, PLA2G2E, PLA2G2F,
PLA2G3, PLA2G4A, PLA2G4B, PLA2G4C, PLA2G4D, PLA2G4E, PLA2G4F, PLA2G5, PLA2G6, PLB1, PLCD3, PLD1, PLD2, PLD3, PLD4, PLD6, PLSCR1, PLSCR2, PLSCR3, PLSCR4, PLSCR5, PLTP, PNPLA6, PTDSS1, SCGB1A1,
SGMS1, SGMS2

Link: http://www.hmdb.ca/metabolites/HMDB08344
